Organism: Homo sapiens
Source: miEAA, NPInter precursor

microRNAs (3):
hsa-mir-150, hsa-mir-6807, hsa-mir-6838

microRNA set: PPAP2A
